Compound: PD140234
Species: Homo sapiens
Database: Probes & Drugs

Targets (5):
- DPP4 (dipeptidyl peptidase 4): covalent; biochemical pActivity 9.25
- DPP8 (dipeptidyl peptidase 8): biochemical pActivity 6.27
- DPP9 (dipeptidyl peptidase 9): biochemical pActivity 6.3
- FAP (fibroblast activation protein alpha): biochemical pActivity 5.66
- PREP (prolyl endopeptidase): biochemical pActivity 6.18
